Organism: Homo sapiens
Source: Harmonizome dataset COSMIC Cell Line Gene CNV Profiles
Set type: cell line
Association: gene-cell line associations by copy number variation of gene across cell lines
Measurement: copy number variation by microarray

High copy number (56):
ARL3 COL17A1 SUFU SH3PXD2A-AS1 ITPRIP WBP1L MIR609 GSTO1 SFXN2 STN1 TRIM8 SLK GSTO2 MIR936 SH3PXD2A LOC642361 KCNMA1 DLG5 LINC00595 TMEM254-AS1 EIF5AL1 ZMIZ1 TMEM254 LOC100288974 SFTPD
PPIF MBL1P DLG5-AS1 LINC00856 ANXA11 RPS24 POLR3A PLAC9 LINC00857 SFR1 CHD9 RBL2 AKTIP LOC643802 ZNF503-AS2 ZNF503 LRMDA ZNF503-AS1 KAT6B SFTPA1 VDAC2 DUSP13B BEND3P3 SFTPA2 SAMD8
DUSP29 COMTD1 MAT1A DYDC1 ZCCHC24 DYDC2

Low copy number (20):
- SHISA6 (shisa family member 6)
- MIR744 (microRNA 744)
- ZNF18 (zinc finger protein 18)
- DNAH9 (dynein axonemal heavy chain 9)
- MAP2K4 (mitogen-activated protein kinase kinase 4)
- C9orf72 (C9orf72-SMCR8 complex subunit)
- IFNK (interferon kappa)
- EQTN (equatorin)
- MOB3B (MOB kinase activator 3B)
- REXO6P (RNA exonuclease 6, pseudogene)
- LRRC19 (leucine rich repeat containing 19)
- CAAP1 (caspase activity and apoptosis inhibitor 1)
- TEK (TEK receptor tyrosine kinase)
- PLAA (phospholipase A2 activating protein)
- IFT74 (intraflagellar transport 74)
- LINGO2 (leucine rich repeat and Ig domain containing 2)
- LOC100506422
- TUSC1 (tumor suppressor candidate 1)
- IZUMO3 (IZUMO family member 3)
- ELAVL2 (ELAV like RNA binding protein 2)

Gene set: EFM-19
